# Gli3 (GLI-Kruppel family member GLI3)

Organism: Mus musculus
Source: DoRothEA, low-confidence levels D and E
Confidence scale: A (highest, curated) to E (lowest, predicted from motifs or co-expression)

Confidence D, negative mode of regulation (2):
H2-Q5, H2-T13

Confidence D, positive mode of regulation (11):
- Bmp4 (bone morphogenetic protein 4)
- Foxa2 (forkhead box A2)
- Gli2 (GLI-Kruppel family member GLI2)
- Mtss1 (MTSS I-BAR domain containing 1)
- Ptch1 (patched 1)
- Ptch2 (patched 2)
- Pvr (poliovirus receptor)
- Shh (sonic hedgehog signaling molecule)
- Smo (smoothened, frizzled class receptor)
- Vmp1 (vacuole membrane protein 1)
- Wnt7b (WNT family member 7B)
